Organism: Xenopus tropicalis
Source: Xenbase phenotype annotations

Genes whose perturbation gives this phenotype (1):
- dlg5 (discs large homolog 5): morpholino injection PMID:32631816; CRISPR PMID:32631816; mRNA injection PMID:32631816

Phenotype: increased size of the proximal tubule
An increase in the size of the proximal tubule.
Identifier: XPO:0103740
Synonyms: enlarged proximal tubule
